# COL1A1-014

Organism: Homo sapiens
Source: LncTarD

Negatively regulated targets (1):
- miR-1273h-5p: Gastric cancer, sponge, cell proliferation(+);colony formation(+);cell migration(+);cel invasion(+);apoptosis process(-); PMID 31650323
